# EED (embryonic ectoderm development) (part 1 of 6)

Organism: Homo sapiens
Source: GTRD 20.06
Method: at least one ChIP-seq meta-cluster of the factor in the promoter, -1000 to +100 bp from the transcription start site

Bound genes (15841):
5S_rRNA, A1BG, A1BG-AS1, AAAS, AACS, AAGAB, AAK1, AAMP, AAR2, AARS1, AARSD1, AASDHPPT, AATBC, AATF, ABAT, ABCA13, ABCA15P, ABCA17P, ABCA2, ABCA4, ABCA5, ABCA6, ABCA7, ABCA8, ABCB1,
ABCB10, ABCB6, ABCB9, ABCC1, ABCC10, ABCC12, ABCC13, ABCC3, ABCC5, ABCC8, ABCC9, ABCD1P2, ABCD2, ABCD4, ABCE1, ABCF1, ABCF2, ABCF3, ABCG1, ABCG4, ABCG8, ABHD1, ABHD10, ABHD11, ABHD12,
ABHD12B, ABHD13, ABHD14A, ABHD14A-ACY1, ABHD14B, ABHD16A, ABHD17A, ABHD17B, ABHD17C, ABHD2, ABHD3, ABHD5, ABHD6, ABI2, ABI3, ABITRAM, ABL1, ABLIM1, ABLIM2, ABR, ABRA, ABRACL, ABRAXAS2, ABT1, ABTB1,
ABTB2, ABTB3, AC000067.1, AC001226.1, AC002368.1, AC002384.1, AC002401.3, AC002456.1, AC002470.1, AC002472.1, AC003092.1, AC003101.2, AC003102.1, AC003681.1, AC003965.2, AC003982.1, AC003991.1, AC004080.2, AC004257.1, AC004466.3, AC004471.1, AC004471.2, AC004771.2, AC004803.1, AC004817.2,
AC004825.2, AC004839.2, AC004877.1, AC004882.2, AC004908.2, AC004917.1, AC004948.1, AC005013.1, AC005096.1, AC005180.1, AC005224.1, AC005256.1, AC005280.1, AC005323.2, AC005324.5, AC005329.2, AC005342.1, AC005392.3, AC005394.1, AC005486.1, AC005519.1, AC005520.3, AC005523.1, AC005537.1, AC005540.1,
AC005597.1, AC005606.2, AC005609.2, AC005609.5, AC005614.1, AC005618.1, AC005618.2, AC005695.3, AC005696.1, AC005696.2, AC005726.1, AC005726.2, AC005746.2, AC005757.1, AC005759.1, AC005785.1, AC005837.4, AC005920.1, AC005920.2, AC005920.4, AC006026.3, AC006058.1, AC006058.3, AC006111.2, AC006115.1,
AC006116.9, AC006146.1, AC006159.1, AC006213.2, AC006238.1, AC006299.1, AC006357.1, AC006435.1, AC006449.2, AC006449.6, AC006487.2, AC006504.7, AC006581.1, AC006960.2, AC007001.1, AC007029.1, AC007064.2, AC007100.1, AC007114.2, AC007250.1, AC007292.2, AC007292.3, AC007314.1, AC007375.3, AC007378.1,
AC007384.1, AC007513.1, AC007527.1, AC007563.2, AC007610.2, AC007663.4, AC007686.3, AC007728.3, AC007731.3, AC007795.1, AC007834.1, AC007861.2, AC007878.1, AC007881.2, AC007881.3, AC007922.1, AC007923.4, AC007950.2, AC008035.1, AC008060.4, AC008147.2, AC008280.3, AC008395.1, AC008403.3, AC008406.3,
AC008438.2, AC008443.4, AC008494.3, AC008507.2, AC008525.2, AC008537.4, AC008543.5, AC008569.2, AC008572.1, AC008608.2, AC008622.2, AC008655.1, AC008667.4, AC008686.1, AC008700.1, AC008735.1, AC008735.2, AC008738.1, AC008738.2, AC008738.5, AC008750.4, AC008760.2, AC008825.1, AC008875.1, AC008878.3,
AC008897.2, AC009041.4, AC009061.1, AC009065.1, AC009086.2, AC009093.2, AC009097.2, AC009097.3, AC009126.1, AC009133.2, AC009163.6, AC009163.7, AC009262.1, AC009403.2, AC009487.1, AC009487.3, AC009495.3, AC009522.1, AC009560.1, AC009570.1, AC009630.2, AC009686.1, AC009743.1, AC009779.5, AC009803.3,
AC009831.1, AC009950.1, AC009961.1, AC010132.4, AC010181.2, AC010198.1, AC010205.1, AC010223.1, AC010247.2, AC010319.3, AC010319.5, AC010333.3, AC010336.1, AC010422.2, AC010451.2, AC010485.1, AC010542.2, AC010632.1, AC010632.2, AC010735.2, AC010761.4, AC010761.5, AC010761.6, AC010883.1, AC010913.1,
AC010980.1, AC010997.3, AC011445.2, AC011450.1, AC011455.1, AC011466.3, AC011468.5, AC011474.2, AC011491.3, AC011500.3, AC011518.1, AC011747.2, AC011773.1, AC011815.1, AC011840.3, AC011933.2, AC012038.2, AC012309.2, AC012358.3, AC012368.1, AC012456.1, AC012456.2, AC012467.1, AC012506.3, AC012507.3,
AC012574.1, AC012615.1, AC012645.2, AC013286.1, AC013451.2, AC013565.3, AC013726.1, AC015712.4, AC015795.1, AC015802.4, AC015813.1, AC015849.2, AC015871.4, AC015878.2, AC015911.2, AC015912.3, AC015917.2, AC015936.2, AC015961.2, AC016027.1, AC016027.3, AC016257.1, AC016405.2, AC016735.1, AC016737.2,
AC016738.1, AC016831.1, AC016831.6, AC016876.3, AC016877.3, AC016933.1, AC017083.1, AC017100.1, AC017104.3, AC018552.2, AC018553.2, AC018558.2, AC018648.1, AC018690.1, AC018730.1, AC018755.1, AC018761.2, AC018761.4, AC018926.2, AC019254.1, AC020612.3, AC020656.1, AC020658.4, AC020659.2, AC020910.5,
AC020922.4, AC020978.4, AC021224.1, AC021439.1, AC021549.1, AC021739.2, AC021755.3, AC022034.4, AC022098.2, AC022113.1, AC022144.1, AC022146.2, AC022148.1, AC022164.1, AC022182.1, AC022196.1, AC022364.1, AC022447.6, AC022447.7, AC022469.2, AC022509.3, AC022509.4, AC022726.1, AC022726.2, AC022784.6,
AC023300.1, AC023310.4, AC023347.1, AC023389.1, AC023509.3, AC023669.1, AC023790.2, AC023813.1, AC024084.1, AC024267.3, AC024610.2, AC024884.2, AC025031.3, AC025031.4, AC025178.1, AC025259.1, AC025262.1, AC025287.2, AC025437.1, AC025442.1, AC025475.1, AC025575.2, AC025580.3, AC025752.1, AC025754.1,
AC025887.1, AC026191.1, AC026271.3, AC026333.3, AC026336.3, AC026391.1, AC026458.2, AC026461.3, AC026495.1, AC026770.1, AC026787.1, AC026954.3, AC026992.1, AC027243.1, AC027307.1, AC027307.3, AC027419.2, AC027449.1, AC027601.3, AC027644.3, AC034102.3, AC034206.1, AC034223.1, AC034226.1, AC034238.3,
AC037450.1, AC040934.1, AC044849.1, AC048341.2, AC051619.7, AC051619.8, AC053503.5, AC058791.1, AC060765.1, AC061709.2, AC063976.1, AC064801.1, AC064805.1, AC064807.3, AC064807.4, AC067750.1, AC067817.1, AC067930.1, AC067930.3, AC068025.1, AC068189.1, AC068196.1, AC068234.3, AC068295.1, AC068389.2,
AC068473.2, AC068724.1, AC068831.6, AC068993.2, AC069023.1, AC069209.1, AC069213.1, AC073046.1, AC073263.1, AC073263.2, AC073508.3, AC073842.2, AC073896.4, AC074029.3, AC074050.2, AC074099.1, AC074286.1, AC074327.1, AC074389.3, AC078802.1, AC078852.1, AC078909.1, AC079031.2, AC079070.1, AC079171.1,
AC079174.1, AC079305.1, AC079305.3, AC079313.2, AC079336.1, AC079336.4, AC079610.1, AC079790.1, AC079834.2, AC080013.5, AC080188.1, AC083836.1, AC083843.2, AC083862.2, AC083880.1, AC083900.1, AC084018.2, AC084024.3, AC084262.1, AC084781.2, AC084809.1, AC084864.1, AC087164.1, AC087190.2, AC087239.1,
AC087280.2, AC087284.1, AC087289.5, AC087477.3, AC087500.2, AC087627.1, AC087742.1, AC087893.2, AC090099.1, AC090116.1, AC090246.1, AC090286.1, AC090340.1, AC090506.1, AC090527.3, AC090589.2, AC090607.5, AC090617.1, AC090844.2, AC090970.2, AC091043.1, AC091045.1, AC091133.1, AC091133.3, AC091153.4,
AC091271.1, AC091564.6, AC091736.1, AC091769.2, AC091946.1, AC091965.1, AC092068.1, AC092068.3, AC092069.1, AC092120.1, AC092142.2, AC092332.1, AC092336.1, AC092354.1, AC092436.3, AC092447.4, AC092535.4, AC092634.4, AC092720.1, AC092807.3, AC092868.2, AC092902.2, AC092941.2, AC092944.1, AC092966.1,
AC093010.2, AC093152.1, AC093227.1, AC093249.2, AC093388.1, AC093484.2, AC093503.1, AC093503.2, AC093512.1, AC093620.1, AC093627.3, AC093668.2, AC093702.1, AC093915.1, AC093916.1, AC096536.2, AC096649.1, AC096677.2, AC096920.1, AC096996.2, AC097372.1, AC097639.1, AC097641.2, AC097724.1, AC098934.4,
AC099508.1, AC099524.1, AC099541.1, AC099681.2, AC099684.3, AC100791.2, AC100793.2, AC100797.1, AC100830.2, AC103702.1, AC103724.3, AC103739.1, AC103952.1, AC104051.1, AC104123.1, AC104129.1, AC104151.1, AC104365.3, AC104417.2, AC104506.1, AC104521.1, AC104564.3, AC104640.1, AC104662.2, AC104695.4,
AC104794.2, AC104985.1, AC104985.2, AC105105.1, AC105105.3, AC105219.2, AC105935.1, AC105935.2, AC106739.1, AC106820.3, AC106875.2, AC106886.3, AC107074.1, AC107373.2, AC107980.1, AC107982.2, AC108002.1, AC108058.1, AC108134.2, AC108142.1, AC108463.2, AC108488.1, AC108673.2, AC108676.1, AC108693.2,
AC109347.2, AC109492.1, AC110048.2, AC110285.5, AC110769.1, AC110769.2, AC112220.2, AC112236.2, AC112907.1, AC112907.3, AC113194.1, AC113386.1, AC114321.1, AC114489.1, AC114501.3, AC114730.1, AC114730.2, AC114803.1, AC114956.1, AC114956.3, AC116021.1, AC116025.2, AC116351.2, AC116913.1, AC118553.1,
AC118754.2, AC119396.1, AC121757.1, AC121761.2, AC122688.2, AC122694.1, AC122719.2, AC123023.1, AC124067.2, AC124283.1, AC125421.1, AC125494.2, AC125603.1, AC125613.1, AC126696.1, AC126773.6, AC127002.2, AC127024.2, AC127029.2, AC127496.5, AC127522.1, AC127537.1, AC128687.2, AC128709.1, AC128709.3,
AC129915.3, AC131157.1, AC131210.1, AC131235.3, AC132872.2, AC133065.1, AC133961.1, AC134043.2, AC134312.1, AC134349.1, AC135048.2, AC135050.3, AC135050.5, AC135178.2, AC135178.4, AC135371.1, AC135782.3, AC136475.5, AC136475.7, AC136628.4, AC137630.2, AC137630.3, AC137834.2, AC138028.4, AC138207.4,
AC138393.3, AC138466.1, AC139149.1, AC139887.1, AC139887.3, AC142472.1, AC144836.1, AC145285.3, AC145423.3, AC211476.2, AC233266.2, AC233309.1, AC233701.1, AC239802.1, AC239803.1, AC241644.3, AC242426.2, AC242426.3, AC243547.2, AC243585.2, AC243773.1, AC243829.1, AC243829.2, AC243960.1, AC244034.2,
AC244517.11, AC244517.4, AC245014.1, AC245014.3, AC245052.1, AC245164.1, AC246785.3, AC254562.3, ACAA1, ACAA2, ACACA, ACACB, ACAD10, ACAD11, ACADL, ACADM, ACADSB, ACAN, ACAP1, ACAP2, ACAP3, ACBD3, ACBD4, ACBD5, ACBD7,
ACCS, ACD, ACE, ACHE, ACKR2, ACKR3, ACLY, ACO2, ACOT13, ACOT2, ACOT4, ACOT7, ACOX1, ACOX2, ACOX3, ACOXL, ACOXL-AS1, ACP1, ACP5, ACP6, ACRBP, ACSBG2, ACSF2, ACSF3, ACSL6,
ACSM5, ACSS1, ACSS2, ACSS3, ACTB, ACTC1, ACTE1P, ACTG1, ACTG1P12, ACTG1P22, ACTG1P25, ACTG2, ACTL6A, ACTL6B, ACTMAP, ACTN1, ACTN2, ACTN3, ACTR1A, ACTR1B, ACTR3, ACTR3C, ACTR5, ACTR6, ACTR8,
ACVR1, ACVR1B, ACVR2A, ACVRL1, ACY1, ACY3, ACYP1, ACYP2, ADA2, ADAD2, ADAM10, ADAM11, ADAM15, ADAM17, ADAM18, ADAM23, ADAM24P, ADAM28, ADAM33, ADAM6, ADAMTS1, ADAMTS10, ADAMTS12, ADAMTS15, ADAMTS16,
ADAMTS16-AS1, ADAMTS17, ADAMTS19, ADAMTS2, ADAMTS6, ADAMTS7, ADAMTS7P1, ADAMTS7P4, ADAMTSL1, ADAMTSL3, ADAMTSL5, ADAP1, ADAP2, ADAR, ADARB1, ADARB2, ADARB2-AS1, ADAT2, ADAT3, ADCK1, ADCK2, ADCK5, ADCY1, ADCY2, ADCY3,
ADCY4, ADCY5, ADCY6, ADCY6-DT, ADCY7, ADCY8, ADCY9, ADCYAP1, ADCYAP1R1, ADD1, ADD2, ADD3, ADD3-AS1, ADGRA1, ADGRA2, ADGRA3, ADGRB1, ADGRB2, ADGRB3, ADGRD1, ADGRD2, ADGRE2, ADGRE5, ADGRF1, ADGRF3,
ADGRF5, ADGRG1, ADGRG5, ADGRG6, ADGRL1, ADGRL1-AS1, ADGRL3, ADGRV1, ADH1B, ADHFE1, ADIPOR2, ADK, ADM, ADNP, ADNP2, ADORA1, ADORA2A-AS1, ADORA3, ADPGK, ADPRM, ADPRS, ADRA1D, ADRA2A, ADRA2B, ADRA2C,
ADRB1, ADRB3, ADRM1, ADSL, ADSS1, ADTRP, AEBP1, AEBP2, AEN, AF111167.1, AF111169.1, AF127936.1, AF129075.2, AF129408.1, AF213884.3, AF279873.3, AFAP1, AFAP1L1, AFAP1L2, AFDN, AFF1, AFF3, AFF4, AFG1L, AFG3L1P,
AFG3L2, AFMID, AGAP1, AGAP2, AGAP3, AGBL3, AGBL4, AGBL5, AGFG1, AGFG2, AGGF1P6, AGO2, AGO4, AGPAT1, AGPAT3, AGPAT5, AGPAT5P1, AGPS, AGPS-DT, AGRN, AGRP, AGT, AGTR1, AGXT2, AHCY,
AHCYL1, AHCYP2, AHCYP7, AHI1, AHNAK, AHR, AHRR, AHSA1, AHSA2P, AIF1, AIF1L, AIFM1, AIFM2, AIG1P1, AIMP2, AIP, AIRIM, AJ003147.2, AJ009632.1, AJ009632.2, AJ239322.1, AJAP1, AJUBA, AK3, AK4,
AK6, AK7, AKAP1, AKAP1-DT, AKAP11, AKAP12, AKAP13, AKAP2, AKAP6, AKAP8, AKAP9, AKIP1, AKIRIN1P1, AKNA, AKR1B1, AKR1B15, AKR1D1, AKR1E2, AKT1, AKT2, AKT3, AL008635.1, AL008723.2, AL009181.1, AL020996.1,
AL020997.2, AL021578.1, AL022157.1, AL023806.1, AL023881.1, AL024474.2, AL031118.1, AL031123.2, AL031432.3, AL031709.1, AL031710.2, AL031733.2, AL031848.1, AL033528.2, AL035420.3, AL035701.1, AL049597.2, AL049780.1, AL049780.2, AL049833.2, AL049836.2, AL050403.2, AL078612.1, AL079307.2, AL096814.1,
AL109923.1, AL109933.1, AL109954.1, AL117190.2, AL117332.1, AL117335.1, AL118522.1, AL118556.1, AL121612.1, AL121672.1, AL121772.2, AL121845.4, AL121944.1, AL121985.1, AL121987.1, AL122125.1, AL132642.1, AL132711.1, AL132712.1, AL132712.2, AL132796.2, AL132801.1, AL132857.1, AL133163.2, AL133163.3,
AL133240.1, AL133268.2, AL133268.3, AL133304.2, AL133304.3, AL133346.1, AL133372.2, AL133396.2, AL133551.1, AL135818.1, AL135818.2, AL135908.1, AL136115.1, AL136131.3, AL136146.2, AL136172.1, AL136307.1, AL136309.4, AL136368.1, AL136501.1, AL136985.2, AL137026.1, AL137779.1, AL137798.1, AL137802.2,
AL137856.1, AL138762.1, AL138831.1, AL138885.2, AL138966.2, AL139023.1, AL139035.1, AL139099.4, AL139118.1, AL139142.1, AL139161.1, AL139246.1, AL139317.3, AL139412.1, AL157392.3, AL157414.1, AL157762.1, AL157832.1, AL157871.5, AL157904.1, AL158071.4, AL158151.3, AL158207.2, AL158817.1, AL158835.2,
AL160291.1, AL160313.1, AL160408.3, AL160411.1, AL161640.1, AL161645.1, AL161668.1, AL161668.2, AL161668.4, AL161669.1, AL161669.3, AL161729.2, AL161756.1, AL161757.5, AL161785.2, AL161785.3, AL161937.1, AL162171.1, AL162274.1, AL162311.3, AL162390.1, AL162412.1, AL162431.1, AL162497.1, AL162511.1,
AL163953.1, AL352984.1, AL353052.2, AL353593.1, AL353608.1, AL353708.1, AL353708.3, AL354694.1, AL354707.1, AL354919.2, AL355001.2, AL355075.4, AL355076.2, AL355112.1, AL355297.3, AL355306.2, AL355472.2, AL355483.1, AL356441.1, AL356489.1, AL356961.1, AL357033.1, AL357054.4, AL357127.1, AL357314.1,
AL357558.1, AL358332.1, AL358334.3, AL358472.3, AL358613.2, AL358781.1, AL358933.1, AL359258.2, AL359317.1, AL359378.1, AL359636.1, AL359710.1, AL359711.2, AL359878.1, AL359881.2, AL360012.1, AL360182.2, AL360268.1, AL365273.1, AL365295.1, AL365356.4, AL365434.1, AL365436.2, AL389889.1, AL390294.1,
AL390816.1, AL391069.3, AL391335.1, AL391869.1, AL391988.1, AL392046.1, AL392172.1, AL442125.2, AL442128.2, AL442638.1, AL445237.1, AL445288.1, AL445471.2, AL450263.1, AL450267.1, AL450344.1, AL450344.3, AL451042.1, AL451069.2, AL451085.1, AL512288.1, AL512380.2, AL512506.1, AL512598.1, AL512604.3,
AL512625.2, AL513165.1, AL513314.1, AL513523.3, AL513523.4, AL583722.1, AL583722.3, AL583810.1, AL583839.1, AL589642.2, AL589765.4, AL589765.5, AL589765.6, AL590227.1, AL590714.1, AL590787.1, AL591848.4, AL592078.1, AL596087.3, AL596094.1, AL596247.1, AL606468.1, AL606834.2, AL627171.1, AL645608.1,
AL645608.7, AL645608.8, AL645939.4, AL645941.3, AL662791.1, AL662797.1, AL662844.3, AL662844.4, AL663074.1, AL671710.1, AL672277.1, AL683807.2, AL691403.2, AL731571.1, AL731577.2, AL732292.2, AL732314.6, AL772155.1, AL807752.5, AL807761.3, ALAD, ALCAM, ALDH18A1, ALDH1A2, ALDH1A3,
ALDH1A3-AS1, ALDH1B1, ALDH1L1, ALDH1L2, ALDH3A1, ALDH3A2, ALDH3B1, ALDH3B2, ALDH5A1, ALDH6A1, ALDH9A1, ALDOA, ALG10B, ALG11, ALG1L10P, ALG1L2, ALG2, ALG5, ALKAL1, ALKAL2, ALKBH2, ALKBH3, ALKBH5, ALKBH6, ALKBH8,
ALMS1, ALMS1P1, ALOX12B, ALOX12P2, ALOX15, ALOX5, ALOX5AP, ALPK1, ALPK2, ALPL, ALS2CL, ALX4, ALYREF, AMACR, AMANZI, AMDHD2, AMFR, AMHR2, AMIGO2, AMN, AMN1, AMN1-AS1, AMOTL1, AMOTL2, AMPD2,
AMPD3, AMPH, AMT, AMZ1, AMZ2, AMZ2P1, ANAPC10, ANAPC11, ANAPC13, ANAPC15, ANAPC16, ANAPC2, ANAPC4, ANAPC5, ANGEL1, ANGPTL2, ANGPTL4, ANGPTL6, ANK1, ANK2, ANK3, ANKDD1A, ANKH, ANKHD1, ANKIB1,
ANKK1, ANKLE2, ANKMY1, ANKMY2, ANKRA2, ANKRD10, ANKRD11, ANKRD11-AS2, ANKRD12, ANKRD13A, ANKRD13B, ANKRD13C, ANKRD13C-DT, ANKRD13D, ANKRD16, ANKRD17, ANKRD17-DT, ANKRD18B, ANKRD18FP, ANKRD19P, ANKRD20A11P, ANKRD20A3P, ANKRD20A5P, ANKRD22, ANKRD24,
ANKRD26, ANKRD27, ANKRD28, ANKRD29, ANKRD30A, ANKRD30B, ANKRD31, ANKRD33BP1, ANKRD34A, ANKRD34B, ANKRD34C-AS1, ANKRD36, ANKRD36C, ANKRD37, ANKRD40, ANKRD40CL, ANKRD42, ANKRD42-DT, ANKRD44, ANKRD50, ANKRD52, ANKRD53, ANKRD54, ANKRD55, ANKRD55-AS1,
ANKRD6, ANKRD62, ANKRD62P1, ANKRD7, ANKRD9, ANKS1B, ANKS3, ANKS6, ANO1, ANO10, ANO2, ANO6, ANO7, ANO8, ANO9, ANP32E, ANTXR2, ANTXRL, ANXA11, ANXA13, ANXA2, ANXA2R, ANXA2R-AS1, ANXA3, ANXA4,
ANXA5, ANXA6, AOC1, AOPEP, AOX1, AP000240.1, AP000282.1, AP000347.2, AP000355.1, AP000432.1, AP000439.3, AP000593.3, AP000692.2, AP000721.2, AP000781.1, AP000808.1, AP000894.3, AP000894.4, AP000911.1, AP000915.2, AP000919.4, AP000936.1, AP001021.2, AP001062.2, AP001063.1,
AP001065.2, AP001094.1, AP001107.6, AP001109.1, AP001120.1, AP001160.2, AP001160.3, AP001172.2, AP001178.1, AP001180.2, AP001189.3, AP001189.4, AP001189.5, AP001266.2, AP001267.1, AP001267.2, AP001269.4, AP001372.1, AP001412.1, AP001432.1, AP001434.1, AP001437.1, AP001469.2, AP001469.3, AP001628.1,
AP001790.1, AP002336.1, AP002340.1, AP002358.1, AP002478.2, AP002761.4, AP002807.1, AP002840.1, AP002856.3, AP002893.1, AP003031.1, AP003068.1, AP003068.3, AP003096.1, AP003128.1, AP003174.2, AP003306.2, AP003396.3, AP003419.3, AP003472.2, AP003498.1, AP003500.1, AP003501.1, AP003555.2, AP005121.1,
AP005131.2, AP005137.2, AP005202.1, AP005264.1, AP005264.3, AP005264.4, AP005329.3, AP005432.2, AP005482.2, AP1AR, AP1B1P1, AP1G1, AP1G2, AP1M1, AP1S1, AP1S2, AP1S3, AP2A1, AP2A2, AP2B1, AP2M1, AP2S1, AP3B1, AP3B2, AP3D1,
AP3M2, AP3S1, AP3S2, AP4B1, AP4E1, AP4M1, AP4S1, AP5M1, AP5S1, AP5Z1, APBA1, APBA2, APBA3, APBB1, APBB1IP, APBB2, APC, APC2, APCDD1, APCS, APEH, APEX1, APH1B, APLF, APLP2,
APOA4, APOBEC3B, APOBEC3D, APOBEC3H, APOBR, APOL3, APOL6, APOLD1, APOLTP, APOM, APP, APP-DT, APPBP2, APPL2, APTR, APTX, AQP10, AQP3, AQP4, AQP4-AS1, AQP7, AQR, ARAP1, ARAP2, ARAP2-AS1,
ARAP3, ARB2A, ARF1, ARF3, ARF4, ARF5, ARF6, ARFGAP1, ARFGEF1, ARFGEF1-DT, ARFGEF2, ARFIP2, ARFRP1, ARGLU1, ARHGAP1, ARHGAP11B-DT, ARHGAP12, ARHGAP15, ARHGAP18, ARHGAP20, ARHGAP21, ARHGAP22, ARHGAP23, ARHGAP24, ARHGAP25,
ARHGAP26, ARHGAP27, ARHGAP27P1-BPTFP1-KPNA2P3, ARHGAP28, ARHGAP29, ARHGAP29-AS1, ARHGAP30, ARHGAP31, ARHGAP31-AS1, ARHGAP32, ARHGAP33, ARHGAP40, ARHGAP42, ARHGAP44, ARHGAP44-AS1, ARHGAP45, ARHGAP5, ARHGAP9, ARHGDIA, ARHGDIB, ARHGDIG, ARHGEF1, ARHGEF10, ARHGEF11, ARHGEF12,
ARHGEF15, ARHGEF16, ARHGEF17, ARHGEF18, ARHGEF2, ARHGEF2-AS2, ARHGEF25, ARHGEF26-AS1, ARHGEF3, ARHGEF33, ARHGEF37, ARHGEF39, ARHGEF4, ARHGEF4-AS1, ARHGEF40, ARHGEF6, ARHGEF7, ARHGEF7-AS2, ARHGEF9, ARID1A, ARID1B, ARID2, ARID3A, ARID3B, ARID4A,
ARID5A, ARIH1, ARIH2, ARK2C, ARK2N, ARL10, ARL11, ARL14, ARL14EP, ARL15, ARL16, ARL2, ARL2BP, ARL2BPP10, ARL4A, ARL5B, ARL6IP4, ARL6IP5, ARL6IP6, ARL8A, ARL8BP1, ARMC1, ARMC10, ARMC2, ARMC5,
ARMC6, ARMC8, ARMC9, ARMCX4, ARMCX5, ARMCX5-GPRASP2, ARMH1, ARMH3, ARMH4, ARNT, ARNT2, ARNT2-DT, ARPC1A, ARPC1B, ARPC2, ARPC4-TTLL3, ARPC5, ARPC5L, ARPIN-AP3S2, ARPP19, ARRB1, ARRB2, ARRDC1, ARRDC2, ARRDC3,
ARSA, ARSB, ARSG, ART3, ARTN, ARV1, ARVCF, ASAH1, ASAP1, ASB1, ASB13, ASB15-AS1, ASB16, ASB16-AS1, ASB2, ASB6, ASB7, ASB8, ASCC1, ASCC2, ASCC3, ASF1A, ASF1B, ASGR1, ASGR2,
ASH1L, ASH2L, ASIC1, ASIC2, ASIC3, ASL, ASNS, ASPA, ASPH, ASPHD2, ASPNAT, ASPSCR1, ASS1, ASTN1, ASTN2, ASXL1, ASXL2, ASXL3, ATAD1, ATAD2, ATAD2B, ATAD3A, ATAD5, ATAT1, ATCAY,
ATE1, ATF1, ATF3, ATF5, ATF6, ATF6-DT, ATF6B, ATF7, ATF7-NPFF, ATF7IP, ATF7IP2, ATG101, ATG12, ATG13, ATG16L2, ATG3, ATG4A, ATG4B, ATG4C, ATG5, ATG7, ATG9B, ATIC, ATL1, ATL2,
ATL3, ATM, ATN1, ATOH8, ATOSA, ATOSB, ATP10A, ATP10B, ATP10D, ATP11A, ATP11B, ATP13A1, ATP13A3, ATP13A4, ATP13A5, ATP1A1-AS1, ATP1A2, ATP1A3, ATP1A4, ATP1B1, ATP1B3, ATP23, ATP2A2, ATP2A3, ATP2B1,
ATP2B4, ATP2C1, ATP2C2, ATP4A, ATP5F1A, ATP5F1AP4, ATP5F1B, ATP5F1C, ATP5F1D, ATP5IF1, ATP5MC1, ATP5MC2, ATP5MF, ATP5MF-PTCD1, ATP5MFP1, ATP5MG, ATP5MJ, ATP5MK, ATP5PB, ATP5PDP1, ATP5PF, ATP5PO, ATP6V0A1, ATP6V0A2, ATP6V0B,
ATP6V0D1-DT, ATP6V0E1, ATP6V0E2, ATP6V1A, ATP6V1B1, ATP6V1B1-AS1, ATP6V1B2, ATP6V1C2, ATP6V1D, ATP6V1E1, ATP6V1E2, ATP6V1F, ATP6V1G1, ATP6V1G2, ATP6V1G2-DDX39B, ATP6V1H, ATP7B, ATP8A1, ATP8A2, ATP8B1, ATP8B1-AS1, ATP8B3, ATP8B4, ATP8B5P, ATP9A,
ATP9B, ATPAF2, ATPSCKMT, ATR, ATRAID, ATXN1, ATXN10, ATXN1L, ATXN2, ATXN2L, ATXN3, ATXN7, ATXN7L1, ATXN7L2, AUNIP, AUP1, AURKA, AURKAIP1, AURKB, AUTS2, AVIL, AVPR1A, AVPR1B, AVPR1B-DT, AXIN2,
AXL, AZGP1P1, AZI2, AZIN1, AZU1, B2M, B3GALNT1, B3GALNT2, B3GALT5-AS1, B3GALT6, B3GALT9, B3GAT1, B3GAT1-DT, B3GAT2, B3GAT3, B3GNT4, B3GNT5, B3GNT7, B3GNT8, B4GALNT1, B4GALNT2, B4GALNT3, B4GALT2, B4GALT3, B4GALT4,
B4GALT5, B4GALT6, B4GALT7, B4GAT1, B4GAT1-DT, B9D1, BABAM2, BACC1, BACE2, BACH2, BAD, BAG1, BAG3, BAG6, BAHCC1, BAIAP2, BAIAP2L1, BAIAP3, BAMBI, BANF1, BANK1, BANP, BAP1, BARD1, BARHL2,
BARX2, BASP1, BASP1-AS1, BATF, BATF2, BATF3, BAZ1A, BAZ1A-AS1, BAZ2A, BBC3, BBLN, BBOF1, BBS10, BBS4, BBS5, BBS7-DT, BBS9, BBX, BCAM, BCAN, BCAN-AS2, BCAP29, BCAR1, BCAR3, BCAS1,
BCAT1, BCCIP, BCDIN3D, BCDIN3D-AS1, BCHE, BCKDHA, BCL2, BCL2A1, BCL2L1, BCL2L1-AS1, BCL2L11, BCL2L13, BCL2L2, BCL2L2-PABPN1, BCL3, BCL6, BCL6B, BCL7A, BCL7B, BCL7C, BCL9, BCL9L, BCO1, BCORL1, BCR,
BCRP2, BCRP8, BDH1, BDKRB1, BDNF, BDNF-AS, BEAN1, BECN1, BEGAIN, BEND3, BEND4, BEND6, BEND7, BEST3, BET1, BEX3, BFAR, BFSP2, BGLAP, BHLHA15, BHLHE22-AS1, BHLHE23, BHLHE40, BHLHE40-AS1, BHLHE41,
BICC1, BICDL1, BICDL2, BID, BIN1, BIN2, BIN3, BIRC2, BIRC3, BIRC5, BIRC6, BIRC7, BIVM, BLACE, BLCAP, BLK, BLM, BLMH, BLNK, BLOC1S2, BLOC1S6, BLTP2, BLTP3B-DT, BLVRA, BLVRB,
BLZF1, BMF, BMI1, BMP1, BMP2K, BMP4, BMP6, BMPER, BMPR1A, BMPR1B, BMS1, BMS1P10, BMS1P4, BMS1P4-AGAP5, BNC1, BNC2, BNC2-AS1, BNIP1, BNIP3L, BNIP3P23, BNIP3P42, BNIP5, BOC, BOD1L1, BOK,
BOLA1, BOLA2P3, BOLA3, BOP1, BORCS5, BORCS7, BORCS8, BPHL, BPI, BPIFA2, BPIFA4P, BPIFB1, BPIFB4, BPIFB5P, BPNT2, BPTF, BRAF, BRAP, BRAT1, BRCA1, BRCA2, BRD2, BRD3OS, BRD4, BRD8,
BRD9, BRF1, BRF2, BRI3, BRI3P2, BRINP3, BRIX1, BRMS1L, BRPF1, BRPF3, BRSK1, BRSK2, BRWD1, BRWD1P3, BSCL2, BSG, BSN-DT, BSX, BTBD1, BTBD19, BTBD2, BTBD6, BTD, BTF3P14, BTG1,
BTG3, BTG4, BTK, BTN2A1, BTN2A3P, BTNL12P, BTNL2, BTNL8, BTNL9, BTRC, BUB1, BUB3, BUD13-DT, BUD31, BX284668.6, BX322559.1, BX323046.1, BX539320.1, BYSL, BZW1, BZW1-AS1, BZW2, C10orf88, C10orf88B, C10orf90,
C10orf95, C10orf95-AS1, C11orf24, C11orf42, C11orf58, C11orf68, C11orf71, C11orf86, C11orf91, C11orf97, C11orf98, C11orf98P1, C12orf42, C12orf42-AS1, C12orf56, C12orf57, C12orf74, C12orf75, C12orf76, C14orf119, C14orf132, C14orf39, C15orf40, C15orf61, C15orf62,
C16orf54, C16orf86, C16orf95, C16orf95-DT, C17orf100, C17orf107, C17orf113, C17orf58, C17orf67, C17orf75, C18orf54, C19orf38, C19orf53, C19orf73, C1D, C1orf105, C1orf122, C1orf159, C1orf167, C1orf174, C1orf198, C1orf53, C1orf56, C1orf74, C1QB,
C1QL1, C1QL2, C1QL3, C1QTNF1, C1QTNF3, C1QTNF3-AMACR, C1QTNF5, C1QTNF6, C1QTNF9, C1R, C1RL, C1RL-AS1, C2, C20orf173, C20orf204, C21orf58, C22orf39, C22orf46P, C2CD2, C2CD2L, C2CD3, C2CD4B, C2CD4C, C2CD5, C2orf15,
C2orf42, C2orf68, C2orf69P4, C2orf72, C2orf92, C3, C3AR1, C3orf38, C3orf62, C3orf70, C4orf36, C4orf46, C4orf50, C5AR1, C5orf15, C5orf22, C5orf34, C5orf47, C5orf52, C6, C6orf120, C6orf136, C6orf141, C6orf62, C7,
C8orf33, C8orf34-AS1, C8orf44, C8orf48, C8orf58, C8orf74, C9, C9orf153, C9orf43, C9orf78, C9orf85, CA10, CA12, CA13, CA14, CA2, CA5A, CA7, CA9, CAAP1, CAB39, CAB39P1, CABP1, CABP1-DT, CABP2,
CABP4, CABP7, CABP7-DT, CABYR, CACHD1, CACNA1A, CACNA1D, CACNA1E, CACNA1G-AS1, CACNA2D1, CACNA2D3, CACNA2D4, CACNB1, CACNB2, CACNB3, CACNB4, CACNG2, CACNG5, CACNG8, CACTIN, CACUL1, CACYBP, CAD, CADM4, CADPS2,
CAGE1, CALB1, CALB2, CALCB, CALCOCO1, CALCOCO2, CALCR, CALD1, CALHM2, CALHM6, CALM1, CALM2, CALM3, CALML4, CALN1, CALR, CALY, CAMK1D, CAMK2B, CAMK2D, CAMK2G, CAMK2N1, CAMK2N2, CAMK4, CAMKK1,
CAMKMT, CAMSAP1, CAMSAP2, CAMSAP3, CAMTA1, CAND1, CANX, CAP1, CAPG, CAPN1, CAPN1-AS1, CAPN10, CAPN11, CAPN12, CAPN14, CAPN3, CAPN8, CAPNS1, CAPRIN1, CAPRIN2, CAPS2, CAPZA1, CARD10, CARD14, CARD18,
CARD8, CARHSP1, CARM1, CARMIL1, CARNMT1, CARS1, CARS2, CASC11, CASC16, CASC18, CASC3, CASKIN1, CASKIN2, CASP10, CASP2, CASP3, CASP7, CASP8, CASP9, CAST, CASTOR1, CASTOR3P, CATIP-AS1, CATSPER1, CATSPER2P1,
CATSPER2P2, CATSPER4, CATSPERD, CATSPERE, CATSPERG, CATSPERH, CATSPERQ, CATSPERZ, CAV1, CAV2, CAV2-DT, CAVIN3, CBARP, CBFA2T2, CBFB, CBL, CBLB, CBLL1, CBLN2, CBR3-AS1, CBX1, CBX2, CBX3, CBX3P2, CBX4,
CBX6, CBX7, CBX8, CC2D1A, CC2D2B, CCAR1, CCAR2, CCDC102A, CCDC102B, CCDC107, CCDC112, CCDC12, CCDC121, CCDC122, CCDC124, CCDC125, CCDC126, CCDC13, CCDC136, CCDC138, CCDC14, CCDC144CP, CCDC146, CCDC15, CCDC150,
CCDC152, CCDC157, CCDC162P, CCDC169, CCDC169-SOHLH2, CCDC170, CCDC171, CCDC172, CCDC18, CCDC183, CCDC186, CCDC187, CCDC22, CCDC25, CCDC28B, CCDC3, CCDC33, CCDC38, CCDC39-AS1, CCDC40, CCDC43, CCDC47, CCDC50, CCDC51, CCDC57,
CCDC59, CCDC6, CCDC63, CCDC69, CCDC7, CCDC71L, CCDC77, CCDC78, CCDC81, CCDC82, CCDC83, CCDC86, CCDC88A, CCDC88B, CCDC88C, CCDC9, CCDC91, CCDC92, CCDC92B, CCDC97, CCDC9B, CCER1, CCHCR1, CCKBR, CCL15,
CCL17, CCL18, CCL19, CCL20, CCL22, CCL24, CCL25, CCL27, CCL3, CCL3-AS1, CCL3L3, CCL4, CCL4L2, CCL5, CCM2, CCM2L, CCN2, CCN5, CCNA1, CCNA2, CCNB1, CCNB3, CCND1, CCND3, CCND3P2,
CCNDBP1, CCNE2, CCNF, CCNG2, CCNH, CCNI, CCNJL, CCNK, CCNL1, CCNL2, CCNO, CCNO-DT, CCNP, CCNY, CCNYL2, CCP110, CCPG1, CCR1, CCR3, CCR5, CCR5AS, CCR7, CCRL2, CCS, CCSAP,
CCSER2, CCT2, CCT4, CCT5, CCT6A, CCT6B, CCT6P1, CCT6P2, CCT6P3, CCT7, CCT8, CCZ1, CCZ1B, CD101, CD101-AS1, CD164, CD1D, CD200, CD209, CD22, CD24, CD244, CD247, CD27-AS1, CD274,
CD276, CD28, CD2BP2, CD300A, CD300LD, CD33, CD34, CD36, CD37, CD3D, CD3E, CD3G, CD4, CD40, CD44, CD47, CD48, CD53, CD55, CD58, CD59, CD6, CD63, CD68, CD69,
CD7, CD70, CD72, CD74, CD79A, CD79B, CD80, CD81, CD81-AS1, CD82, CD84, CD86, CD8A, CD9, CD93, CD99P1, CDA, CDC14B, CDC16, CDC25B, CDC25C, CDC26, CDC27, CDC34, CDC37,
CDC40, CDC42, CDC42BPB, CDC42BPG, CDC42EP1, CDC42EP3, CDC42SE1, CDC42SE2, CDC45, CDC50A, CDC7, CDC73, CDCA3, CDCA4, CDCA7L, CDCA8, CDH1, CDH13, CDH17, CDH18-AS1, CDH22, CDH23, CDH24, CDH3, CDH4,
CDH4-AS1, CDH6, CDHR1, CDHR3, CDHR5, CDIN1, CDK10, CDK12, CDK13, CDK14, CDK17, CDK18, CDK19, CDK2, CDK20, CDK2AP1, CDK3, CDK4, CDK5R1, CDK5RAP1, CDK5RAP2, CDK5RAP3, CDK6, CDK6-AS1, CDK7,
CDK8P1, CDK9, CDKL1, CDKL2, CDKL3, CDKL5, CDKN1A, CDKN1B, CDKN1C, CDKN2A, CDKN2B, CDKN2B-AS1, CDKN2D, CDKN3, CDO1, CDR2, CDT1, CDV3, CDYL, CDYL-AS1, CEACAM1, CEACAM16, CEACAM19, CEACAM21, CEACAM5,
CEACAM7, CEACAM8, CEBPA-DT, CEBPB, CEBPB-AS1, CEBPD, CEBPE, CEBPG, CEBPZ, CECR2, CELA2B, CELF2, CELF2-AS2, CELF4, CELF5, CELF6, CELSR1, CELSR3, CEMIP, CEMIP2, CENATAC, CENPBD1P, CENPC, CENPF, CENPH,
CENPK, CENPM, CENPN, CENPO, CENPP, CENPQ, CENPS, CENPS-CORT, CENPT, CENPU, CEP104, CEP120, CEP126, CEP128, CEP135, CEP15, CEP152, CEP162, CEP170, CEP19, CEP192, CEP192P1, CEP250, CEP290, CEP295
